methylthioadenosine nucleosidase activity
Arabidopsis thaliana, Gene Ontology annotations

Catalysis of the reaction: methylthioadenosine + H2O = adenine + 5-methylthio-D-ribose.

Identifier: GO:0008930
Parent terms: is a purine nucleosidase activity
Aspect: molecular function
Evidence codes: EXP inferred from experiment; IBA biological aspect of ancestor; IDA direct assay; IEA electronic annotation; NAS non-traceable author statement

Genes annotated directly (2):
- MTN1 (methylthioadenosine nucleosidase 1): enables, NAS PMID:17144895; IDA PMID:18342331; EXP PMID:19249293; IEA; 1 more
- AT4G34840 (Phosphorylase superfamily protein): enables, NAS PMID:17144895; IDA PMID:18342331; EXP PMID:19249293; IEA; 1 more
